PMC3724450-NIHMS484220-supplement-2.xls-4h 2Fold Down Genes H358-Symbol
Homo sapiens, Enrichr library Rummagene signatures

Study: PMC3724450
Set type: gene sets mined from supplementary tables of open-access papers
Resource: https://rummagene.com/

Labelled down (18):
CYP1A1, CYP1B1, DAGLA, DTX2, E4F1, FAM120A, H2AC4, H2AC8, IRF1, OTUB2, OVOL2, PIGQ, PLEKHF1, PLEKHH3, SIPA1L1, SUOX, TIGD5, WRAP53
